microRNA set: histone H3K9me2/H3K9me3 demethylase activity (GO:0140684)
Species: Homo sapiens
Database: miEAA, GO Annotations indirect mature

microRNAs (16):
hsa-miR-192-5p hsa-miR-505-5p hsa-miR-409-3p hsa-miR-26b-5p hsa-miR-335-5p hsa-miR-106b-3p hsa-miR-137-3p hsa-miR-505-3p hsa-miR-491-5p hsa-miR-17-5p hsa-miR-20a-5p hsa-miR-615-3p hsa-let-7b-5p hsa-miR-34a-5p hsa-miR-432-5p hsa-miR-215-5p
